# ameloblastic layer

Organism: Homo sapiens
Source: Harmonizome dataset TISSUES Text-mining Tissue Protein Expression Evidence Scores
Set type: tissue
Association: protein-tissue associations from automated text-mining of biomedical literature
Measurement: association by text-mining

The inner layer of cells of the enamel organ, which forms the enamel prisms of the teeth. (BRENDA Tissue and Enzyme Source Ontology, BTO_0005142)

Genes (38):
AMELX, MMP20, AMBN, AMELY, KLK4, ENAM, HEBP1, ODAM, SPPL2A, ARHGAP6, PIGP, CNOT8, SACK1H, GGA1, AMTN, TUFT1, MMP25, NIPBL, VPS11, KLK5, CA6, MGP, PRSS1, CD74, SMARCA4,
SMARCA2, MGAM, DSPP, AHSG, FGF10, SMAD7, NTF4, CTRL, RAC2, GPI, ATP11A, CLDN1, SP1
